Gene list: histone h4 deacetylation
Species: Homo sapiens
Database: Harmonizome dataset GO Biological Process Annotations 2015
Description: The modification of histone H4 by the removal of one or more acetyl groups. (Gene Ontology, GO_0070933)
Link: http://amigo.geneontology.org/amigo/term/GO:0070933
Set type: biological process

Genes (17):
BAZ2A, HDAC1, HDAC10, HDAC11, HDAC2, HDAC3, HDAC4, HDAC5, HDAC6, HDAC7, HDAC8, HDAC9, RCOR1, REST, SIRT2, SIRT7, SMARCAD1
